# positive regulation of glucagon secretion

Organism: Mus musculus
Source: Gene Ontology annotations
Aspect: biological process
Evidence codes: IDA direct assay; IMP mutant phenotype; ISO sequence orthology

Any process that activates or increases the frequency, rate or extent of the regulated release of glucagon.

Genes annotated directly (3):
- Aimp1 (aminoacyl tRNA synthetase complex-interacting multifunctional protein 1): involved in, IDA PMID:17001013
- Ffar4 (free fatty acid receptor 4): involved in, IMP PMID:24742677
- Irs1 (insulin receptor substrate 1): involved in, ISO

Identifier: GO:0070094
Synonyms: up regulation of glucagon secretion; up-regulation of glucagon secretion; upregulation of glucagon secretion
Parent terms: is a regulation of glucagon secretion; is a positive regulation of peptide hormone secretion
Regulates: positively regulates glucagon secretion
